Organism: Homo sapiens
Source: Harmonizome dataset GO Cellular Component Annotations 2023
Set type: cellular component
Association: gene-cellular component associations from curated gene annotations
Measurement: association by literature curation

Genes (7):
- BRD1 (bromodomain containing 1)
- BRPF1 (bromodomain and PHD finger containing 1)
- BRPF3 (bromodomain and PHD finger containing 3)
- ING5 (inhibitor of growth family member 5)
- KAT6A (lysine acetyltransferase 6A)
- KAT6B (lysine acetyltransferase 6B)
- MEAF6 (MYST/Esa1 associated factor 6)

Gene set: MOZ/MORF histone acetyltransferase complex
A histone acetyltransferase complex that has histone H3 acetyltransferase and coactivator activities. Subunits of the human complex include MYST3/MOZ, MYST4/MORF, ING5, EAF6 and one of BRPF1, BRD1/BRPF2 and BRPF3. (Gene Ontology, GO_0070776)
Link: http://amigo.geneontology.org/amigo/term/GO:0070776
